Organism: Xenopus laevis
Source: Gene Ontology annotations
Aspect: biological process
Evidence codes: ISS sequence or structural similarity

Genes annotated directly (1):
- tbrg4.L (transforming growth factor beta regulator 4 L homeolog): acts upstream of or within, ISS

GO term: mitochondrial mRNA processing
Steps involved in processing precursor RNAs arising from transcription of operons in the mitochondrial genome into mature mRNAs.
Identifier: GO:0090615
Parent terms: is a mitochondrial RNA metabolic process; is a mitochondrial RNA processing; is a mRNA processing
